ahnak
Homo sapiens, Harmonizome dataset GeneRIF Biological Term Annotations

AHNAK nucleoprotein.  (NCBI Entrez Gene Database, 79026)

Set type: biological term
Association: gene-biological term associations from literature-supported statements describing functions of genes
Measurement: association by literature curation

Genes (9):
AHNAK, AHNAK2, ANXA2, CACNA1C, CAPN3, CASQ1, DYSF, MYOM2, S100A10
